Relations of Homo sapiens TDRP in MSigDB transcription factor motif sets, through Pathway Commons

TDRP has its expression controlled by RORA; TCF3.